# long QT syndrome 2

Organism: Caenorhabditis elegans
Source: Alliance of Genome Resources disease annotations
Evidence codes: IEA electronic annotation

A long QT syndrome that has material basis in dominant inheritance of mutation in the KCNH2 gene on chromosome 7q36.1.

Associated genes (2):
- algn-10 (Dol-P-Glc:Glc(2)Man(9)GlcNAc(2)-PP-Dol alpha-1,2-glucosyltransferase): implicated via orthology, IEA based on ALG10B (Hsa)
- unc-103 (Cyclic nucleotide-binding domain-containing protein;Potassium voltage-gated channel unc-103): implicated via orthology, IEA based on KCNH2 (Hsa), kcnh6a (Dre)

Identifier: DOID:0110645
Synonyms: KCNH2-RELATED LONG QT SYNDROME; LONG QT SYNDROME, BRADYCARDIA-INDUCED; LQT2
Parent terms: is a autosomal dominant disease; is a digenic disease; is a long QT syndrome
